# cholinergic synapse

Organism: Rattus norvegicus
Source: Gene Ontology annotations
Aspect: cellular component
Evidence codes: EXP inferred from experiment; IBA biological aspect of ancestor; IDA direct assay; IEA electronic annotation; IEP expression pattern; IMP mutant phenotype; ISO sequence orthology

A synapse that uses acetylcholine as a neurotransmitter.

Genes annotated directly (11):
- Brsk1 (BR serine/threonine kinase 1): is active in, IDA (part of ganglion) PMID:16630837; IEP (part of ganglion) PMID:16630837; IMP (part of ganglion) PMID:16630837
- Chrna10 (cholinergic receptor nicotinic alpha 10 subunit): is active in, IDA (part of cochlea) PMID:11248107; IMP (part of cochlea) PMID:11248107; IDA (part of cochlea) PMID:18420419 | located in, IEA
- Chrna3 (cholinergic receptor nicotinic alpha 3 subunit): is active in, IDA (part of superior cervical ganglion) PMID:3380297; ISO
- Chrna4 (cholinergic receptor nicotinic alpha 4 subunit): is active in, IDA (part of basal ganglion) PMID:10414976; EXP (part of striatum) PMID:15044058; IDA (part of striatum) PMID:15044058
- Chrna7 (cholinergic receptor nicotinic alpha 7 subunit): is active in, EXP (part of striatum) PMID:15044058; IDA (part of striatum) PMID:15044058; IBA; ISO | located in, IEA
- Chrna9 (cholinergic receptor nicotinic alpha 9 subunit): is active in, EXP (part of cochlea) PMID:10875922; IDA (part of cochlea) PMID:10875922; IDA (part of cochlea) PMID:18420419 | located in, IEA
- Chrnb2 (cholinergic receptor nicotinic beta 2 subunit): is active in, EXP (part of striatum) PMID:15044058; IDA (part of striatum) PMID:15044058; IDA (part of superior cervical ganglion) PMID:3380297; ISO | located in, IEA
- Kcnb1 (potassium voltage-gated channel subfamily B member 1): is active in, IDA (part of spinal cord) PMID:14608003
- Rph3a (rabphilin 3A): is active in, IDA PMID:8060298
- Slc18a3 (solute carrier family 18 member A3): is active in, IDA (part of hippocampal formation) PMID:8601799; IDA (part of cerebral cortex) PMID:8622973; IDA (part of forebrain) PMID:8622973; IDA (part of striatum) PMID:8622973; 1 more | located in, IEA
- Slc22a2 (solute carrier family 22 member 2): is active in, IDA (part of spinal cord) PMID:23958595

Genes annotated directly: is active in, IEA; ISO (4):
- Gpr151 (G protein-coupled receptor 151)
- Chrm1 (cholinergic receptor, muscarinic 1)
- Ano6 (anoctamin 6)
- Nefl (neurofilament light chain)

Genes annotated directly: is active in, ISO (7):
- Chrm2 (cholinergic receptor, muscarinic 2)
- Chrna5 (cholinergic receptor nicotinic alpha 5 subunit)
- Chrnb4 (cholinergic receptor nicotinic beta 4 subunit)
- Dlgap3 (DLG associated protein 3)
- Dlgap4 (DLG associated protein 4)
- Pld1 (phospholipase D1)
- Slc10a4 (solute carrier family 10, member 4)

Identifier: GO:0098981
Parent terms: is a synapse
